Hop Pathway in Cardiac Development
Mus musculus, SMPDB, Enrichment Map gene sets

Identifier: SMP0090879
Note: members projected from human orthologs

Genes (4):
Gata4 Hopx Nkx2-5 Srf
